Organism: Gallus gallus
Source: Gene Ontology annotations
Aspect: cellular component
Evidence codes: EXP inferred from experiment; IBA biological aspect of ancestor; IC inferred by curator; IDA direct assay; IEA electronic annotation; ISS sequence or structural similarity; NAS non-traceable author statement; TAS traceable author statement

Genes annotated directly (24):
- AMT (aminomethyltransferase): is active in, IBA | located in, IC PMID:1526969; IEA
- BID (BH3 interacting domain death agonist): located in, IEA | is active in, IBA
- CYCS (cytochrome c, somatic): located in, IDA PMID:12220121
- GCSH (glycine cleavage system protein H): is active in, IBA | located in, IDA PMID:7440563; IEA
- GLDC (glycine decarboxylase): is active in, IBA | located in, IDA PMID:7440562; IEA; ISS
- GLUL (glutamate-ammonia ligase): located in, EXP PMID:4401992; IEA
- GOT2 (glutamic-oxaloacetic transaminase 2): is active in, IBA | located in, IDA PMID:8665890; IEA
- HSPB1 (heat shock protein family B (small) member 1): located in, NAS PMID:2071672
- METTL9 (methyltransferase like 9): is active in, IBA; IEA | located in, ISS; IEA
- MMADHC (methylmalonic aciduria and homocystinuria, cblD type): is active in, IBA | located in, ISS; IEA
- MT-CO1: located in, IDA PMID:12220121
- MT-CO2: located in, IDA PMID:12220121; TAS PMID:20075289; IEA
- MT-CO3: is active in, IBA | located in, IDA PMID:12220121
- MT-CYB: located in, IDA PMID:18796602; TAS PMID:20075289
- MTFR1 (mitochondrial fission regulator 1): is active in, IBA | located in, IDA PMID:15389597; IEA
- NME2 (NME/NM23 nucleoside diphosphate kinase 2): is active in, IBA | located in, ISS
- PCK2 (phosphoenolpyruvate carboxykinase 2, mitochondrial): is active in, IBA | located in, ISS; IEA
- PHB (prohibitin): is active in, IBA | located in, ISS; IEA
- SLC8B1 (solute carrier family 8 member B1): located in, ISS
- SPATA18 (spermatogenesis associated 18): is active in, IEA | located in, IEA; ISS
- TP53 (tumor protein p53): located in, ISS
- TUFM (mitochondrial translation elongation factor Tu): is active in, IBA | located in, ISS
- VDAC1 (voltage dependent anion channel 1): located in, IDA PMID:19688190
- VDHAP (fatty acid amide hydrolase): located in, IDA (part of kidney) PMID:7840608

Genes annotated directly: is active in, IBA | located in, IEA; ISS (8):
SIRT5 MTERF3 TGM2 PARK7 GLUD2 HSPA9 MRPL37 ISCA1

Genes annotated directly: located in, IEA (453):
ANXA6, A0A8V0X7R9, POLRMT, DNAJC11, LYRM2, MRPS18A, A0A8V0ZCF9, APOO, CLU, MRPS11, AGMAT, NRDE2, MARCHF5, MRPL10, NDUFB9, NDUFS8, PUS10, A0A8V0XMD7, URI1, WDR26, STOM, MIEF2, STAR, ZFYVE1, BCS1L,
CRY2, NNT, TRUB2, BNIP3, ABCB6, RALBP1, A0A8V0Y1G7, VDAC2, SPG7, ABCG1, A0A8V0ZIN8, TIMM17B, COX19, CRYAB, PDSS1, MRPS30, MRPS27, ATP5PB, MRPL38, NSUN4, MAPK3, NDUFB5, FASTK, ABL1, LOC423693,
CLPX, COX1, BAG5, A0A1D5PWK8, ETFDH, SLC25A20, MRPL2, DNAJA1, ERAL1, MLYCD, NAPG, PPP1CC, KIF1B, SLC35F6, MRPL18, NDUFS1, LOC121106941, FASTKD5, DHTKD1, LYRM9, MRPL47, PITRM1, MRPL27, C1QBP, DDIT4,
GLRX5, TNRC18, ETFA, ALKBH1, POLG, SDHD, PLD5, IMMT, MRPL30, RAD51, GDAP1, CAPN10, SLC6A13, LOC121107538, SLC11A2, IFIH1, CPS1, ATP5C1, MRPL28, CHCHD3, MRPS14, ARL2BP, MCU, BAK1, MPC1L,
A0A8V0XVI6, TOMM20, NDUFB4, HSPE1, OPA1, MRPL14, RSAD1, SCO2, MRPS33, SQSTM1, RAD51C, SRC, SIRT1, TRIAP1, MTRF1, ACBD3, HSCB, MTFR1L, APOOL, CMC2, CMC4, ATP5H, PRKCE, NOA1, COA3,
UQCR11, PYCR1, EXD2, ATP5F1AW, A0A8V0X885, ATP5MJ, GHITM, MRPL13, SDHB, CNP, PLEKHN1, ATP5D, BRI3BP, UQCR10, HS1BP3, SLC25A26, NSUN3, CISD1, TMEM11, ACSL1, CCM2, COX5A, CIBAR1, SIRT4, MAP2K2,
DAP3, DOK7, MFN1, TIMM10, BCKDHB, LRRK2, PDHA2, MRPL22, RPUSD4, NDUFB10, SERAC1, FASTKD1, HSDL2, NDUFA8, SLC25A14, ACSM3, SLC30A9, ACSM5, ACSM4, ORAI2, TMEM71, SFXN2, PARL, CIDEA, GRSF1,
PUSL1, GRPEL2, SLC25A12, MICU2, A0A8V0X6D9, MRPL3, ATP5E, ATP5G1, GFM2, RAB38, NUDT1, MRPL16, PTRH2, PMPCA, SLC25A3, FANCG, UQCRC1, PDP1, MRPL42, ETNPPL, MUTYH, RAP1GDS1, GCDH, LOC107056270, MFN2,
SLC25A30, ALDH18A1, MRPL19, MRPS34, OXR1, DISC1, PANK2, SLC25A37, ABCE1, SACS, SLC25A46, MIPEP, C20H20ORF24, KIF5B, TFB1M, MRPS2, UQCRQ, MRPS18C, MRPL46, PARP1, NOS1AP, SIRT2, GLOD4, COX6A1, POLDIP2,
ACAD9, BNIP3L, A0A8V0Z3J2, MRPL48, SLC22A4, YME1L1, PIF1, MPC2, MRPS35, COX11, MRPS17, RPUSD3, TIMM13, HSPD1, SLIRP, TOMM6, IBA57, NDUFB8, ACSF3, MIEF1, AFG3L2, PLEKHO1, STX17, TOMM70, HCLS1,
RACK1, MRPL21, NDUFS3, VASN, LOC121107545, COQ5, RHOT2, PECR, AK3, LRRC10, PGS1, TDRKH, MRPL44, CARD19, COX14, THG1L, MRPS31, SLC25A6, MRPS22, ATG9A, SAMM50, A0A8V0YYX9, OSGEPL1, MRPS15, DDX21,
MRPL12, CLIC2, DMAC2, MRPS36, A0A8V1AFY1, FASTKD3, GSTA4, SSBP1, MRPS16, SIRT3, MAP2K1, TANGO2, OGG1, POLG2, TIMM8A, MRPS5, LOC107049913, USP30, EFEMP1, ABCB7, A0A8V0XVE2, GIMAP8, TOMM5, TRAP1, MRS2,
CYTB, NDUFV3, MRPL43, HSPA5, SYNE2, ENDOG, SPMIP6, MRPL53, PTRF, HAT1, CPOX, RRM2B, FOXRED1, PDZD8, BPHL, TFB2M, FKBP8, NLRP3, DNAJC15, BCL2L1, SLC44A1, XRCC3, CHCHD4, VWA8, NTHL1,
AK4, HSDL1, TBRG4, NDUFA2, CIAPIN1, STARD3, DDX28, ASS1, ERBB4, EXOG, LOC107049269, PUS1, GCK, NR4A1, NOS1, CASP2, C19orf70, MRPL1, MRPS9, UQCRFS1, MRPL20, PTCD1, PARK2, MBTPS1, UBE3B,
PRORP, ALDH7A1, MTERF2, TPD52, MRPL41, PI4K2A, LYRM1, FAM83A, KANSL1, RALA, RPS6KB1, NR3C1, AIFM3, SFXN3, ACSS3, LOC112532644, RAB7A, CAPN1, SIAH3, MGARP, DHX36, MCL1, MYG1, FBXO7, MYO19,
ERN1, CRYM, AIFM2, ESR2, SELENOO, COQ8A, PPIF, SUCLA2, FEN1, STAP1, RMND1, MRM3, IMMP1L, RAP1GDS1L, SLC25A4, RRM1, A0A8V1A7B7, PFDN4, DHX32, ABCB10, DNAJA4, LOC121107539, NDUFS6, MRPS26, AGK,
SDHC, SLC25A5, MRPS12, METTL13, MTARC1, A0A8V0YYD2, MRPL49, CYP11A1, S1PR4, ISCU, NDUFB3, OMA1, HADHB, MRRF, ATP5F1AZ, CMC1, MRPL24, BLOC1S2, COX4I1, A0A8V0XH79, LOC100858984, ACOD1, MRPL33, CFAP410, NDUFA13,
COX15, TBC1D15, PMPCB, ACOD1L, TERT, AASS, MRPL40, MRPL17, MRPL32, ACSL4, FAM110B, LTAP1, MRPL36, MRPL23, HADHA, RAB7L1, LOC121112063, FUNDC2, FASTKD2, FIS1, YWHAH, TIMM44, NDUFS2, MRPS24, MRPS25,
KANSL3, SMDT1, LYRM7

Genes annotated directly: is active in, IEA | located in, IEA (11):
- VPS13A (vacuolar protein sorting 13 homolog A)
- KANSL2 (KAT8 regulatory NSL complex subunit 2)
- ALDH4A1 (aldehyde dehydrogenase 4 family member A1)
- PDHB (pyruvate dehydrogenase (lipoamide) beta)
- A0A8V0XG24
- COQ9 (coenzyme Q9)
- NDUFV2 (NADH:ubiquinone oxidoreductase core subunit V2)
- NLN (neurolysin)
- A0A8V0XPS2
- LONP1 (lon peptidase 1, mitochondrial)
- FEM1A (fem-1 homolog A)

Genes annotated directly: is active in, IBA | located in, IEA (250):
ECHS1, LACTB, MAIP1, MDH2, HDHD5, NDUFAF4, XPNPEP3, TRMU, GFM1, DNAJA3, DLAT, GATB, NARS2, FDX1B, UNG, ETFRF1, F1P137, MTRFR, MTIF3, PTGES2, MTFMT, C12orf73, AGPAT5, SARDH, PRODH,
CYP1B1, SLC25A19, LARS2, MECR, CHCHD6, PDHX, GPX4, MRPL45, A0A3Q3AMM4, MTIF2, REXO2, GPD2, ACOT9, SLC25A42, MCAT, PRDX3, IVD, GPAM, CCDC90B, TMEM186, AIFM1, PCCA, PTCD3, OPA3, HIGD1C,
NDUFAF5, NME6, SLC25A25, TRAK1, CA5A, NDUFAF2, LETM2, GLRX2, HADH, MRM1, NMNAT3, MGME1, SLC25A32, NDUFAF8, GTPBP8, DMGDH, DIABLO, MTRF1L, TXNRD2, NADK2, GPAT2, HAP1, HIBCH, COQ4, BCO2,
MRPL39, SLC25A48, ATPAF1, SLC25A47, PPM1K, NDUFAF7, IARS2, FAM173A, PINK1, AMACR, ACACB, ECHDC3, OTC, MGST1, HEATR1, APOA1BP, EARS2, CHCHD10, TYMS, ALAS1, TMLHE, MTPAP, IDH2, GATC, MRPL58,
DNM1L, APOPT1, NDUFA4, SLC25A29, NDUFAB1, ELAC2, MTCH1, MTHFD2, IDH3B, NDUFAF1, L2HGDH, ADHFE1, TST, ALDH5A1, SQOR, GPX1, NOCT, WDR81, MUL1, ABAT, MCCC2, ECHDC2, NUBPL, ATAD3B, OGDH,
LOC107049895, GADD45GIP1, TATDN3, SDHA, ADCK2, FARS2, MRM2, METAP1D, LETM1, ACADL, MALSU1, GLS2, SARM1, KYNU, COA6, LRPPRC, YARS2, NXNL1, PGAM5, TCAIM, RNASEH1, A0A8V1AAU9, RMDN3, ABHD10, TRNT1,
C10orf88, MTFR2, C2orf69, FH, RSAD2, PTCD2, DLD, PNPT1, SLC25A36, ACSL5, CARS2, HTRA2, ATP5O, ARG2, TRMT61B, RTN4IP1, ACAA2, STOML2, UQCRC2, SUGCT, A0A8V0YWF9, PPA2, LOC107049580, TWNK, HMGCS2,
ABHD11, LOC101750690, BRAF, MAOA, SOD2, ABCB8, CHCHD1, IDE, PHB2, MTHFD1L, MRPS23, AARS2, COQ3, GFER, MCCC1, ACAT1, LOC121108947, FDXR, SARS2, NFS1, FAM162A, CMPK2, RAB32, PNPLA4, DBT,
ECI1, LYRM4, ALDH1L2, LIPT2, DECR1, ACADSB, AKAP1, AUH, CKMT1B, QRSL1, GTPBP3, MSTO1, LDHD, TIMMDC1, GATD3A, CPT2, MRPS10, HPDL, ISCA2, TRMT10C, CHCHD2, PNKD, FAHD1, HCCS, ARMC10,
GSTK1, MTG1, ADPRHL2, PISD, MRPL35, ATPIF1, ECH1, LOC121108888, ADO, TUSC2, GRAMD4, CHST4, CASP8AP2, D2HGDH, AFG1L, TRAK2, HIBADH, NLRX1, NFU1, IDH3A, DARS2, ALDH6A1, MPST, OXSM, LIAS

Genes annotated directly: is active in, IBA (130):
A0A1L1RQ94, A0A8V0X0N6, A0A8V0XAT8, A0A8V0Z9H7, A0A8V1AJI2, A0A8V1ALB5, ACACA, ACAD11, ACAD8, ACSS1A, ACSS1B, AK2, AKAP10, ARGLU1, ATP5L, BCAT1, CAT, CCDC58, CDK5RAP1, CHCHD7, CISD3, CKMT2, COQ10A, COQ10B, COX7B,
COX7C, COXFA4L3, CYB5R2, CYP1A1, CYP1A2, CYP1C1, DCK2, DELE, DGUOK, DHFR, DOK4, FAM162BL, FDX1, FECH, FMC1, FPGS, GCAT, GK5, GSR, GTPBP10, GUF1, HAGH, HARS1, HARS2, HAX1,
HDHD5L, HEMK1, HINT2, HMGCL, HSD17B10, HTATIP2, IDH1, KYAT1, KYAT3, LDHA, LDHB, LOC107050964, LOC112532301, LOC121108229, LOC418298, MAOB, MCCC2L, MCUR1, ME1, ME3, MPV17, MPV17L2, MT-ND6, MTG2, MTHFD2L,
MTHFS, MTO1, MTRES1, MUL1L, NDUFAF6, NDUFS4, NIF3L1, NME1, NME3, NUDT8, OGDHL, P02611, PCCB, PCK1, PDE12, PDK1, PDK3, PDK4, PDP2, PDPR, PNPO, PPA1, PPTC7, PRODH2, RAB11FIP5,
RAF1, RARS2, RFK, RIDA, RMDN1, SDHAF4, SECISBP2, SECISBP2L, SHMT1, SLC25A1, SLC25A16, SLC25A33, SLC25A38, SLC25A39, SLC25A40, SLC25A43, SLC25A51, SNPH, SOD1, SPHKAP, SUOX, SURF1, THEM4, TMEM126A, TMEM65,
TOMM34, TRAFD1, TTC4, TXNRD3, YJEFN3

Genes annotated directly: is active in, IEA (16):
A0A8V0ZGA5, ARHGAP26, COQ7, EIF2S1, FAM210B, FOXK2, LIG3, LYPLA1, METTL15, MFSD8, MICU3, NEURL4, TAX1BP1, TRAF3IP3, TRMT2B, VPS54

Genes annotated directly: located in, IEA; ISS (23):
- ADCK1 (aarF domain containing kinase 1)
- ADSS2 (adenylosuccinate synthase 2)
- ATG4B (autophagy related 4B cysteine peptidase)
- ATP5B (ATP synthase, H+ transporting, mitochondrial F1 complex, beta polypeptide)
- CS (citrate synthase)
- DDX1 (DEAD-box helicase 1)
- DHX30 (DExH-box helicase 30)
- DNA2 (DNA replication helicase/nuclease 2)
- FAM210A (family with sequence similarity 210 member A)
- GJA1 (gap junction protein alpha 1)
- MRPL15 (mitochondrial ribosomal protein L15)
- MRPL50 (mitochondrial ribosomal protein L50)
- MRPL51 (mitochondrial ribosomal protein L51)
- NSUN2 (NOP2/Sun RNA methyltransferase family member 2)
- PRELID1 (PRELI domain containing 1)
- PSEN1 (presenilin 1)
- QTRT2 (queuine tRNA-ribosyltransferase accessory subunit 2)
- SCP2 (sterol carrier protein 2)
- SLC39A9 (solute carrier family 39 member 9)
- STK11 (serine/threonine kinase 11)
- STUB1 (STIP1 homology and U-box containing protein 1)
- SUPV3L1 (Suv3 like RNA helicase)
- TARDBP (TAR DNA binding protein)

Genes annotated directly: is active in, IBA; IEA (10):
- ALDH2 (aldehyde dehydrogenase 2 family member)
- PTPMT1 (protein tyrosine phosphatase, mitochondrial 1)
- HOGA1 (4-hydroxy-2-oxoglutarate aldolase 1)
- DNLZ (DNL-type zinc finger)
- HIGD2A (HIG1 hypoxia inducible domain family member 2A)
- TAMM41 (TAM41 mitochondrial translocator assembly and maintenance homolog)
- NUDT9 (nudix hydrolase 9)
- CRLS1 (cardiolipin synthase 1)
- NDUFA9 (NADH:ubiquinone oxidoreductase subunit A9)
- TXN2 (thioredoxin 2)

Genes annotated directly: colocalizes with, IEA (7):
- GABARAPL1 (GABA type A receptor associated protein like 1)
- NBR1 (NBR1, autophagy cargo receptor)
- AMBRA1 (autophagy and beclin 1 regulator 1)
- BECN1 (beclin 1)
- A0A8V0YNK0
- VPS35 (VPS35 retromer complex component)
- DGAT2 (diacylglycerol O-acyltransferase 2)

Genes annotated directly: is active in, IBA; IEA | located in, IEA (7):
TK2, YRDC, TRIT1, SUCLG1, AGXT2, BCL2L13, LIPT1

Genes annotated directly: located in, ISS; IEA (8):
- SLC30A7 (solute carrier family 30 member 7)
- CKB (creatine kinase B)
- AGTPBP1 (ATP/GTP binding protein 1)
- WWOX (WW domain containing oxidoreductase)
- MRPS7 (mitochondrial ribosomal protein S7)
- ARMC1 (armadillo repeat containing 1)
- MRPS6 (mitochondrial ribosomal protein S6)
- BCL2 (BCL2 apoptosis regulator)

Further genes annotated to more specific terms (240):
A0A3Q2U7S5, A0A3Q2UC75, A0A3Q3AUQ1, A0A8V0X6B3, A0A8V0XEZ3, A0A8V0XF68, A0A8V0XM97, A0A8V0Y3E2, A0A8V0YFA0, A0A8V0YLY2, A0A8V0ZC85, A0A8V0ZUL9, AADAT, ABHD6, ACOT11, ACOT7, ACSL6, ALPL, AMBP, ANGEL2, AQP8, ARL2BPL, ATAD1, ATF2, ATP5G2,
ATP5G3, ATP5I, ATP5J, ATP5J2, ATP5MK, ATPAF2, ATPSCKMT, BCKDHA, BCKDK, BCL2L10, BDH1, BDH1A, BLOC1S1, BNIP1, BOK, BOLA3, CANX, CBR4, CCDC127, CCS, CEP89, CHCHD5, CHDH, CISD2, CNR1,
COA5, COA7, COQ2, COQ6, COX10, COX16, COX17, COX18, COX20, COX5B, COX6C, COX7A2, COX7A2L, COX8A, CRAT, CYB5B, CYP24A1, CYP27A1, CYP27C1, CYP2U1, DGLUCY, DHODH, DLC1, DLST, DNAJC19,
DUSP21, EFHD1, ETFBKMT, FDPS, FDXACB1, FLAD1, FLVCR2, FUNDC1, GATM, GK2, GPER1, GPT2, GRK2, HK1, HK2, HK3, HKDC1, HSD3B1, IFI27L2, IKBKE, IMMP2L, KCNK16, KCNK9, KIF28P, KMO,
LACTB2, LGALS3, LOC101747587, LOC107050147, LOC107050773, LOC121108872, LPIN1, LRRC59, MAPKAP1, MCUB, METTL4, MFF, MGST3, MICU1, MIGA1, MIGA2, MINOS1, MISO1, MOCS1, MRPL55, MRPL57, MT-ATP6, MT-ATP8, MT-ND1, MT-ND2,
MT-ND3, MT-ND4, MT-ND4L, MT-ND5, MTCH2, MTNAP1, MTOR, MTX2, MTX3, MUT, MYOC, NAMPTP1, NAT8L, ND2, ND5, NDUFA1, NDUFA10, NDUFA11, NDUFA12, NDUFA5, NDUFA6, NDUFAF3, NDUFB11, NDUFB2, NDUFB6,
NDUFC2, NDUFS5, NDUFS7, NDUFV1, NIPSNAP1, NIPSNAP2, NRDC, NRP1, OXA1L, PEMT, PGRMC1, PI4KB, PLD6, PLN, POLQ, PPOX, PRELID3A, PRELID3B, PRIMPOL, PRKCA, RBFA, RCC1L, RHBDD1, RHOT1, RNF144B,
RNF5, ROMO1, RPS3, SFXN1, SFXN4, SFXN5, SH3GLB1, SH3GLB2, SLC22A3, SLC25A10, SLC25A13, SLC25A15, SLC25A21, SLC25A22, SLC25A24, SLC25A28, SLC25A34, SLC30A2, SLC41A3, SLC6A6, SLMAP, SMIM20, SMIM4, SNN, SORD,
SOX10, SPG20, SPIRE1, SRL, STARD13, STMP1, SUCLG2, TFAM, TIMM10B, TIMM21, TIMM22, TIMM23, TIMM9, TMEM14A, TMEM173, TMEM177, TMEM242, TMEM70, TMX2, TOMM22, TOMM40L, TOMM7, TOP1MT, TOP3A, TRABD,
TRMT5, TSPO, TTC19, UBIAD1, UFL1, UQCC2, UQCRB, UQCRHL, VAT1, VCL, VDAC3, VPS13C, VPS13D, VRK2, YWHAG

GO term: mitochondrion
A semiautonomous, self replicating organelle that occurs in varying numbers, shapes, and sizes in the cytoplasm of virtually all eukaryotic cells. It is notably the site of tissue respiration.
Identifier: GO:0005739
Synonyms: mitochondria
Parent terms: is a intracellular membrane-bounded organelle; part of cytoplasm
Child terms with annotated genes: mitochondrial envelope (540); mitochondrial matrix (297); mitochondrial protein-containing complex (129)
